# SMARCD1 25818293 ChIP-Seq ESCs Mouse

Organism: Mus musculus
Source: Enrichr library ChEA 2022
Set type: target genes near binding peaks of a transcription factor in ChIP experiments
Resource: https://maayanlab.cloud/chea3/

Genes (1682):
A1cf Aass Abca12 Abca13 Abca6 Abca9 Abcb11 Abcc12 Abcc4 Abcc6 Dcc Abce1 Abhd6 Abl2 Ablim1 Abt1 Acacb Acap1 Acap2 Acbd6 Acot7 Acoxl Acp6 Acsl5 Acsm3 Actr3b
Adam10 Adam12 Adam2 Adam22 Adam23 Adam32 Adam9 Adamts12 Adamts18 Adamts19 Adamts4 Adcy1 Adcy2 Adcy3 Adcy5 Adcy7 Adcy8 Adk Adora3 Aff3 Afg2a Agap1 Agbl1 Agbl4 Agmo
Agpat3 Ahcy Ahcyl1 Ahcyl2 Ahnak Ak1 Ak5 Akap11 Akap13 Akap6 Akt3 Alad Aldh1a2 Aldh7a1 Alms1 Alpk1 Ambra1 Amotl2 Ampd1 Angpt1 Ank1 Ankfy1 Ankhd1 Ankle2 Ankrd11
Ankrd12 Ankrd17 Ankrd40 Ankrd44 Ano1 Ano3 Ano4 Ano5 Anxa7 Ap2b1 Ap3m1 Ap4e1 Ap4s1 Apba1 Apbb1ip Apbb2 Apcdd1 App Arap3 Arb2a Arfgef1 Arfip1 Arg2 Arhgap10 Arhgap22
Arhgap23 Arhgap24 Arhgap27 Arhgap28 Arhgap6 Arhgef15 Arhgef18 Arhgef26 Arid1a Arid1b Arid2 Ark2c Arl15 Arl5b Arl8b Armc1 Arnt2 Arpc2 Arpp21 Arsb Arsg Art3 Asah2 Asb9 Ascc3
Astl Asxl2 Atad2b Tat Ate1 Atf6 Atf7ip Atg10 Atg2a Atg5 Atm Atp10a Atp10d Atp11b Atp12a Atp13a4 Atp1b1 Atp2c1 Atp6v1b2 Atp6v1c2 Atp8a2 Atp8b2 Atrnl1 Atxn10 Atxn7
Atxn7l1 Auh Auts2 Aven Avl9 Avpr1a B3galt4 B3galt5 B4galt6 Bard1 Baz1a Baz2b Bbs12 Bcap29 Bcas3 Bckdha Bcl2 Bcl2l15 Bclaf1 Bean1 Bend7 Bet1 Blmh Bmp6 Bmper
Bnc2 Bpifb2 Brdt Bsn Btbd10 Btbd9 Bub1b Bud13 C1qbp C1qtnf7 C2cd3 C8a C9 Cab39 Cachd1 Cacna1a Cacna1f Cacna2d1 Cacna2d3 Cacna2d4 Cacnb1 Cacnb2 Cacnb4 Cacng2 Cacng8
Caln1 Camkv Camsap1 Camta1 Canx Cap2 Capn13 Capns2 Caprin2 Card11 Cast Cav2 Cbx1 Cbx5 Ccdc148 Ccdc171 Ccdc22 Ccdc3 Ccdc33 Ccdc7a Ccdc9 Ccdc90b Ccl11 Ccna2 Ccnc
Ccnt1 Cd164 Cd247 Cd276 Cd44 Cd47 Cd80 Cdc14b Cdc40 Cdc42se2 Cdc6 Cdca2 Cdh10 Cdh12 Cdh13 Cdh2 Cdh22 Cdh4 Cdh7 Cdh8 Cdh9 Cdk14 Cdk19 Cdk5rap2 Cdk6
Cdkal1 Cdkl5 Cdr2 Cdrt4 Cds2 Cdx1 Celf1 Celf4 Cenpp Cep57l1 Cfh Cftr Cga Chchd3 Chd5 Chd9 Chek1 Chga Chid1 Chl1 Chmp4b Chn2 Chrna7 Chsy3 Chtf8
Cilp Ckap5 Clasp2 Clcn2 Clcn3 Clcn5 Clip1 Cln5 Clnk Clpb Clstn2 Clvs1 Cmip Cndp1 Cnnm1 Cnnm2 Cnot1 Cnot4 Cnpy1 Cntln Cntn5 Cntn6 Cntnap2 Cntnap4 Cobl
Cog7 Col11a1 Col12a1 Col14a1 Col23a1 Col24a1 Col28a1 Col4a5 Col4a6 Col6a3 Colec12 Copg2 Coro2b Coro7 Cox7a2l Cpa6 Cpe Cpm Cpne9 Cpt1a Cradd Crebbp Crlf1 Cry1 Csde1
Csf1r Csmd3 Csnk1a1 Csnk1g1 Ctbp2 Ctcf Ctif Ctnna2 Ctnna3 Ctnnbl1 Ctnnd1 Ctr9 Cubn Cul2 Cux1 Cux2 Cwh43 Cxcl11 Cyfip1 Cyfip2 Cysltr2 Cyth3 Daam1 Dab2ip Dach1
Dact2 Dapk1 Dbx2 Dcaf12 Dcaf17 Dcaf5 Dctd Dcun1d5 Ddhd2 Ddi2 Ddx60 Dennd1b Dennd5b Desi2 Dgkd Dgkg Dgkh Dgki Dhrs7b Dhx32 Dhx34 Dicer1 Dip2b Dip2c Dlc1
Dlg2 Dlgap2 Dmd Dmgdh Dmp1 Dmxl1 Dnajc13 Dnajc15 Dnm1 Dnm2 Dnm3 Doc2a Dock1 Dock10 Dock2 Dock5 Dok6 Dpp6 Dppa3 Dpy19l1 Dpyd Dpys Dpysl2 Dpysl3 Dpysl4
Dscaml1 Dse Dst Dstyk Dtna Dtnbp1 Dtwd1 Dusp11 Dusp19 Dusp22 Dym Dync1h1 Dync1i1 Dytn Dzip1 Ebf1 Ece1 Ecm2 Ednrb Efcab7 Efhc2 Efhd2 Ehbp1 Eif2a Eif2ak3
Eif4enif1 Eif4g3 Eif4h Elavl2 Elmo1 Elmod3 Eml1 Eml4 Eml5 Eml6 Enox1 Enpp1 Entpd1 Entpd5 Ep400 Epb41l2 Epb41l5 Epha3 Epha5 Epha6 Ephb1 Eps15 Eps15l1 Eps8l3 Erbb4
Erc1 Erc2 Erg Ergic2 Esrrg Etv6 Evc2 Evi5 Exoc4 Ext1 Ext2 F13a1 Fa2h Faf1 Fam107b Fam110b Fam135b Fam13b Fam13c Fam193a Fam3b Fam50b Fanca Fancd2 Fancg
Fancl Fancm Fank1 Far1 Farp1 Fars2 Farsb Fastkd5 Fat2 Fat3 Fbp1 Fbrsl1 Fbxl7 Fbxo15 Fbxo31 Fbxo8 Fcho2 Fermt1 Fgf10 Fgf14 Fgfr1 Fgfr1op2 Fgfr2 Fgl1 Fhit
Fhod1 Fign Fkbp9 Fli1 Flnb Flt1 Flt3 Fmnl2 Fnbp1l Foxi3 Foxn3 Foxo1 Foxp1 Foxp2 Fpr1 Fras1 Frat2 Frem2 Frmd4b Frmd5 Frmpd4 Frrs1 Fryl Fstl5 Fto
Fubp3 Fut8 Fxyd1 Fxyd7 Fyn Fzd3 Gab1 Gabbr2 Gabra3 Gabra5 Gabra6 Gabrb1 Gabrb2 Gabrb3 Galnt13 Galnt3 Galntl6 Gan Gas2 Gas6 Gatad2a Gbp2b Gca Gcg Gclm
Gcm1 Gdpd4 Gfod2 Gfra2 Ggta1 Ghr Gigyf2 Gipc1 Git2 Gjb1 Gjb6 Gli2 Gli3 Glra2 Glra3 Glrb Gnai2 Gnal Gng2 Golga5 Golph3l Got2 Gpc3 Gpc5 Gpc6
Gpcpd1 Gpm6a Gpm6b Gpr139 Gpr157 Gpr158 Gpr179 Gpr26 Gpr33 Gpr37 Gpr39 Gpr45 Gpr83 Gprc5c Greb1 Greb1l Grhl2 Gria1 Gria4 Grid1 Grid2 Grik4 Grin2a Grin2b Grin2c
Grk6 Grm1 Grm5 Grm7 Grm8 Grpr Gsk3b Gsta3 Gstm2 Gucy2c Gulp1 Gxylt2 Hace1 Hapln1 Has2 Haus8 Hcn1 Heatr3 Hecw1 Helq Hemk2 Hepacam2 Heph Herc2 Hhat
Hipk2 Hltf Hmbox1 Hmga2 Hnmt Hnrnph1 Cpd Homer3 Hook3 Hormad2 Hoxd3 Hpgd Hs3st4 Hsd17b2 Hsf2bp Htr2a Htr7 Huwe1 Ibtk Ifnar2 Ifngr1 Ift38 Igf1r Ikzf1 Il17a
Il17ra Il18rap Il1rap Il1rapl1 Il1rapl2 Il1rl1 Il1rl2 Il5ra Il7 Immp2l Impdh1 Impg1 Ino80 Inpp5d Insc Insig2 Ints6 Ipo11 Iqch Iqcj Iqschfp Iqsec3 Isy1 Itga10 Itgam
Itgb5 Itgbl1 Itpr1 Itpr3 Itsn2 Izumo1 Jakmip2 Jam3 Jmjd1c Jph1 Jsrp1 Kansl1 Kansl1l Kansl2 Kcmf1 Kcnab1 Kcnb2 Kcnc2 Kcnd2 Kcnd3 Kcnh1 Kcnh4 Kcnh5 Kcnh7 Kcnip1
Kcnip4 Kcnj1 Kcnj13 Kcnj15 Kcnj3 Kcnj6 Kcnma1 Kcnn4 Kcnq1 Kcnq3 Kcnq5 Kcnt2 Kcnu1 Kcnv2 Kctd11 Kctd16 Kctd20 Kdm2b Kdm4c Kdm5d Kdm6a Khdrbs2 Kidins220 Kif13b Kif14
Kif16b Kif1b Kif20b Kifap3 Kirrel3 Klc1 Klf12 Klf4 Klhdc1 Klhl12 Klhl14 Klhl28 Klhl29 Klhl4 Klhl6 Klrg1 Kntc1 Kpna1 Kptn Kremen1 Krit1 Krr1 Krt39 Ksr1 L3mbtl4
Lama2 Layn Ldlrad3 Lef1 Lekr1 Lgi4 Lgr5 Lgr6 Lhfpl3 Lhx2 Lima1 Lin52 Lingo2 Lipa Lipi Litaf Lix1 Lman1 Lmcd1 Lnpep Lnx2 Lonp2 Lonrf1 Lpcat2 Lpgat1
Lpin2 Lpp Lrba Lrch3 Lrig1 Lrp1b Lrp5 Lrpap1 Lrrc20 Lrrc25 Lrrc4c Lrrc69 Lrrc7 Lrrc8c Lrrfip1 Lrriq1 Lrrk1 Lrrk2 Lsg1 Lsm12 Ltbp1 Ltv1 Luzp1 Lyl1 Lypd6
Lypd6b Lypla1 Lyst Lyzl1 Lzts1 Macf1 Macrod2 Mad1l1 Magi1 Magi2 Magi3 Malt1 Mamdc2 Mamdc4 Maml3 Map2k5 Map3k14 Map3k15 Gck Map4k3 Gckr Mapk1 Mapk10 Mapk9 Mapkap1
Mapkapk5 Mapre2 Mast4 Matr3 Mb21d2 Pcm1 Mbd5 Mbip Mbnl2 Mboat1 Mcam Mcat Mcc Mcm4 Mcph1 Mctp2 Mdga2 Me3 Mecom Med12l Med15 Med27 Megf11 Megf9 Mei4
Meis1 Memo1 Meox2 Mettl15 Mfap3l Mgat4c Mgat5 Mgst3 Mid1 Mier1 Mipep Mlph Mme Mmp2 Mnd1 Mon2 Morc1 Mospd2 Mov10l1 Mpdz Mpp7 Mpped2 Mprip Mpv17l Mrc2
Mrps9 Mms19 Msh3 Msh4 Msh6 Msi2 Msl2 Pip Msra Msrb3 Mthfd2l Mtmr12 Mtmr3 Mtus1 Mtus2 Muc19 Muc5b Mul1 Mxra7 Mybl2 Mycbp2 Myh10 Mylk3 Myo10 Myo16
Myo1b Myo1e Nmi Myo1d Myo1g Myo5b Myo6 Myo9b Myof Myrip N4bp2 Naa15 Naa16 Nacad Nacc2 Nalcn Nat10 Nav1 Nav2 Nbas Nbea Nbeal1 Ncald Ncam2 Ncbp1 Nck2
Nckap5 Ncoa2 Ncoa5 Ncoa6 Ncoa7 Ncs1 Ndfip1 Ndufs2 Ndufs4 Nedd4l Nek10 Nek11 Nek4 Nek8 Nell1 Nell2 Nf1 Nfasc Nfat5 Nfatc2ip Nfatc3 Nrf1 Nfib Nfix Nfkb1
Nfyc Ngf Nhlrc2 Nhs Nhsl2 Nipbl Nkain2 Nkain3 Nkd1 Nlgn1 Nln Nlrc5 Nmnat2 Nol6 Nop16 Nos1ap Notch4 Nox4 Npas3 Npat Nphs1 Npm1 Npr1 Nptn Nptx2
Nr2c2 Tec Nr5a1 Sf1 Nr6a1 Nrg3 Nrk Nrxn1 Nrxn3 Nsg2 Nsun2 Nsun6 Ntm Ntn1 Ntn5 Ntrk3 Nuak2 Nuf2 Nufip2 Numbl Nup153 Nup155 Nup62 Nup62cl Nup85 Nup98
Nusap1 Nxnl1 Nxpe2 Nxph1 Oas3 Oat Oca2 Ogdh Oip5 Ola1 Olfm3 Opcml Oprm1 Orc1 Osbpl1a Osbpl3 Osbpl6 Otof Otud7a Oxr1 P2ry14 P2ry2 P2ry4 Pacrg Pak3
Pak6 Pamr1 Pappa Pard3b Parp3 Pate2 Pax5 Pax8 Pbrm1 Pbx1 Pcca Pcdh11x Pcdh15 Pcdh9 Pcdha1 Pcdha2 Pcdha3 Pcdha4 Pcdha5 Pcdha6 Pcdha7 Pcdha8 Pcdhb14 Pced1b Pcf11
Pcgf6 Pcsk5 Pcsk6 Pdcd4 Pde11a Pde1a Pde1c Pde4a Pde4d Pde4dip Pde8a Pde8b Pde9a Pdgfd Pdgfrl Pds5b Pdss2 Pdzd2 Pdzrn3 Pecam1 Pex13 Pex14 Pex7 Pfkfb1 Pfkfb2
Pgam2 Pggt1b Phactr1 Phex Phf12 Phf14 Phldb3 Phlpp1 Phtf2 Pibf1 Pih1d2 Pik3c2a Pip5k1b Pitpnc1 Pknox2 Pla2g4a Pla2g4e Pla2r1 Plcb1 Plcb4 Plcd1 Plce1 Plcg2 Plch2 Plcl2
Plekhg6 Plekhm2 Plk1 Plk4 Plod2 Plxna2 Plxna4 Pm20d1 Pmfbp1 Pml Podnl1 Poglut1 Pole2 Polr2g Rbp7 Polr3c Polrmt Pom121l2 Pon2 Popdc1 Pou4f2 Pou6f1 Pou6f2 Ppbp Ppfia1 Ppfibp1
Ppfibp2 Ppig Ppm1h Ppm1m Ppp1r15b Ppp1r3b Ppp1r9a Ppp2r3c Ppp2r5b Ppp3ca Ppp4r4 Ppp6r3 Pramel13 Prdm10 Prelid2 Prex1 Prex2 Prickle2 Prkaa2 Prkab2 Prkag2 Prkar2a Prkar2b Prkcb Prkce
Prkch Prkci Prkcz Prkd1 Pkd2 Prkdc Prkg1 Prlr Prom1 Prpf6 Prr16 Prss23 Prtg Psd3 Psme4 Tep1 Pter Ptger1 Ptgfr Ptgr1 Pth2r Ptk2 Ptk2b Ptov1 Ptpdc1
Ptpn12 Ptpn18 Ptpn21 Ptpn22 Ptpn23 Ptpn5 Ptprd Ptprg Ptprk Ptprn2 Ptpro Ptprt Pus10 Pwwp2a Pygl Pygm Qtgal R3hcc1 R3hdm2 Rab10 Rab27b Rab37 Rab3gap1 Rab4a Rad17
Rad23b Radil Rai14 Rai2 Ralb Ralgapb Ralgps1 Ralgps2 Ralyl Ranbp17 Rapgef2 Raph1 Rars2 Rasa1 Rasal3 Rasd2 Rasip1 Rassf9 Rbbp8 Rbfox1 Rbm39 Rbm46 Rbm47 Rbm4b Rbms3
RBMY1A1 Rbpj Rc3h1 Rcan1 Rcan2 Rchy1 Rcl1 Reln Reps2 Rere Ret Rfc4 Rfx6 Rgl1 Rgs20 Rgs6 Rgs7 Rgs9 Rgsl1 Rhobtb1 Rimkla Rims2 Rims4 Rin2 Rinl
Rnaseh1 Rnf115 Rnf146 Rnf150 Rnf180 Rnf2 Robo1 Robo2 Rock1 Rock2 Ror2 Rora Rorb Ros1 Rp1 Rpa3 Rpe65 Rpf2 Rpl7l1 Rpl8 Rprd1b Rps18 Rps19bp1 Rps6ka5 Rrbp1 Rrp9
Rs1 Rsbn1l Rspry1 Rsrc1 Rtel1 Rtn1 Rtp1 Rttn Runx1 Runx2 S100a11 Cabp1 Sack1d Samd10 Samd12 Sass6 Sbf2 Sbno1 Scaf11 Scaper Scfd1 Scfd2 Scg5 Schip1 Sclt1
Scml4 Scn10a Scn8a Scnn1b Sdhaf2 Sdk1 Sdk2 Sec22b Sec63 Seh1l Sel1l2 Sema3c Sema3e Sema6a Senp1 Sepsecs Sla Serinc2 Serp1 Sesn1 Setd5 Setdb2 Setmar Sez6l Sfmbt2 Sftpd
Sgcz Sgip1 Sgms1 Sh3glb1 Sh3kbp1 Sh3rf1 Sh3yl1 Shank2 Shb Shcbp1 Shisa6 Shisa9 Shroom2 Shroom4 Sik2 Sik3 Sil1 Sipa1l1 Sir2l1 Sirt2 Skor2 Slc10a7 Slc12a1 Slc12a3 Slc12a8
Slc13a5 Slc14a2 Slc16a10 Slc16a7 Slc18a1 Slc1a1 Slc20a2 Slc24a3 Slc25a13 Slc25a15 Slc25a36 Slc25a40 Slc26a2 Slc26a7 Slc27a2 Slc28a3 Slc35a5 Slc35f1 Slc37a2 Slc38a8 Slc39a11 Slc39a12 Slc44a1 Slc44a3 Slc44a5
Slc45a4 Slc47a1 Slc4a10 Slc4a4 Slc4a5 Slc52a2 Slc5a1 Slc7a11 Slc9a1 Slc9a4 Slc9a5 Slco3a1 Slit2 Slmap Smap1 Smap2 Smarcc1 Smarce1 Smchd1 Smg6 Smg7 Smpx Snapc3 Snca Snph
Sntg1 Sntg2 Snx14 Snx29 Snx5 Snx7 Snx8 Sobp Sorbs2 Sorcs1 Sorcs2 Sorcs3 Sox5 Sox6 Spag16 Spag17 Spata13 Spata16 Spata17 Spata6 Spock1 Spop Srbd1 Srd5a1 Srgap2
Srgap3 Srr Sry Ssb Ssh1 St3gal5 St6galnac3 St7 St8sia2 St8sia6 Stag1 Stard7 Stat1 Stau2 Stk38l Stk39 Stk4 Stmn3 Ston2 Stox2 Stpg2 Strbp Strn3 Stt3b Stx16
Stxbp5 Stxbp5l Suclg2 Sulf2 Sult1b1 Supt3 Susd1 Susd4 Syap1 Syn1 Syn3 Sync Synj2 Synpr Syt1 Syt9 Sytl2 Tacc2 Tacr3 Taf4b Taf5l Tanc2 Tank Taok1 Tbca
Tbcd Tbk1 Tbrg4 Tcp11l1 Tcp11l2 Tdrd3 Tdrd6 Tdrd9 Tecrl Tenm2 Tenm3 Polk Tesk1 Tet1 Tet2 Tet3 Tex11 Tex261 Tfdp2 Tg Tgfbr2 Thap4 Thrb Thsd1 Thsd4
Thsd7a Thsd7b Tiam1 Tiam2 Timp1 Tlcd1 Tle4 Tlk2 Tll1 Tll2 Tln2 Tlr3 Tlr8 Tm9sf4 Tmeff2 Tmem108 Tmem117 Tmem126a Tmem132b Tmem132c Tmem132d Tmem135 Tmem161b Tmem163 Tmem164
Tmem221 Tmem39a Tmem41b Tmem44 Tmem59l Tmem63c Tmtc1 Tmtc2 Tmtc3 Tnfaip8 Tnfrsf17 Tnfrsf19 Tnfsf10 Tnik Tnks2 Tnr Tnrc18 Tom1l1 Tox Tpk1 Trak1 Tram2 Trank1 Trappc8 Trdn
Trerf1 Trhde Trhr Trim29 Trim9 Trio Trip4 Trit1 Trmt1 Trmt13 Tro Troap Trpc4 Trpm1 Trpc7 Trps1 Trpv5 Tshr Tspan11 Tstd2 Ttbk1 Ttc17 Ttc21b Ttc23 Ttc23l
Ttc27 Ttll11 Ttll5 Ttn Tusc3 Txk Tyw1 Uba3 Uba6 Ubap2 Ube2f Ube2g1 Ube2i Ube2q2 Ubl3 Ubox5 Ubr1 Ubr3 Ubtd1 Ubxn7 Ufl1 Uggt1 Uhmk1 Uhrf2 Unc13a
Unc13b Unc5d Unc79 Upf2 Upp1 Upp2 Urb2 Usp15 Usp22 Usp3 Usp33 Usp44 Usp9y Uty Vat1l Vav3 Vcl Vdac1 Vdr Vegfc Vezt Vim Vipr2 Vldlr Vopp1
Vps13c Vps13d Vps36 Vps37a Vps45 Blm Vps52 Vps54 Vstm4 Wdfy2 Wdfy3 Wdr17 Wipf2 Wipf3 Wipi1 Wnk2 Wrn Wwc2 Wwox Wwtr1 Xkr4 Xpot Xrcc3 Xrn1 Xylb
Yaf2 Yme1l1 Ypel2 Ywhab Zbtb20 Zbtb7c Zc3h14 Zc3h7b Zdhhc14 Zdhhc17 Zdhhc3 Zdhhc5 Zeb1 Zfand3 Zfhx4 Zfp42 Zfp57 Zfpm2 Zfyve28 Zfyve9 Znrf1 Znrf2 Zpbp Zpbp2 Zzef1
Zzz3

Study: PMID:25818293
